Gene set: PAK1
Species: Homo sapiens
Database: Harmonizome dataset PhosphoSitePlus Substrates of Kinases
Description: p21 protein (Cdc42/Rac)-activated kinase 1. This gene encodes a family member of serine/threonine p21-activating kinases, known as PAK proteins. These proteins are critical effectors that link RhoGTPases to cytoskeleton reorganization and nuclear signaling, and they serve as targets for the small GTP binding proteins Cdc42 and Rac. This specific family member regulates cell motility and morphology. Alternatively spliced transcript variants encoding different isoforms have been found for this gene. [provided by RefSeq, Apr 2010] (NCBI Entrez Gene Database, 5058)
Link: http://www.ncbi.nlm.nih.gov/gene/5058
Set type: kinase
Association: substrate-kinase associations from low-throughput or high-throughput phosphoproteomics data
Measurement: association by data aggregation

Genes (44):
- ILK (integrin linked kinase)
- STMN1 (stathmin 1)
- GNAZ (G protein subunit alpha z)
- MAP2K1 (mitogen-activated protein kinase kinase 1)
- AURKA (aurora kinase A)
- PAK1 (p21 (RAC1) activated kinase 1)
- ARHGEF2 (Rho/Rac guanine nucleotide exchange factor 2)
- PXN (paxillin)
- MAP3K1 (mitogen-activated protein kinase kinase kinase 1)
- RAF1 (Raf-1 proto-oncogene, serine/threonine kinase)
- KIF2C (kinesin family member 2C)
- ARHGDIA (Rho GDP dissociation inhibitor alpha)
- BRAF (B-Raf proto-oncogene, serine/threonine kinase)
- ELF3 (E74 like ETS transcription factor 3)
- SPEN (spen family transcriptional repressor)
- PGAM1 (phosphoglycerate mutase 1)
- MYLK (myosin light chain kinase)
- SNAI1 (snail family transcriptional repressor 1)
- GIT1 (GIT ArfGAP 1)
- MORC2 (MORC family CW-type zinc finger 2)
- PCBP1 (poly(rC) binding protein 1)
- ITGB3BP (integrin subunit beta 3 binding protein)
- NF2 (NF2, moesin-ezrin-radixin like (MERLIN) tumor suppressor)
- ESR1 (estrogen receptor 1)
- CRK (CRK proto-oncogene, adaptor protein)
- LIMK1 (LIM domain kinase 1)
- VIM (vimentin)
- STAT5A (signal transducer and activator of transcription 5A)
- FXR1 (FMR1 autosomal homolog 1)
- FLNA (filamin A)
- NET1 (neuroepithelial cell transforming 1)
- CTTN (cortactin)
- DYNLL1 (dynein light chain LC8-type 1)
- MYL9 (myosin light chain 9)
- H3C1 (H3 clustered histone 1)
- PLK1 (polo like kinase 1)
- CTNNB1 (catenin beta 1)
- BAD (BCL2 associated agonist of cell death)
- PA2G4 (proliferation-associated 2G4)
- ARPC1B (actin related protein 2/3 complex subunit 1B)
- TBCB (tubulin folding cofactor B)
- AJUBA (ajuba LIM protein)
- CTBP1 (C-terminal binding protein 1)
- PGM1 (phosphoglucomutase 1)
